Organism: Gallus gallus
Source: Gene Ontology annotations
Aspect: molecular function
Evidence codes: IEA electronic annotation

Genes annotated directly (1):
- RNGTT (RNA guanylyltransferase and 5'-phosphatase): enables, IEA

GO term: inorganic triphosphate phosphatase activity
Catalysis of the reaction: H2O + inorganic triphosphate = diphosphate + phosphate.
Identifier: GO:0050355
Synonyms: tripolyphosphatase activity
Parent terms: is a pyrophosphatase activity
